Organism: Bos taurus
Source: Gene Ontology annotations
Aspect: biological process
Evidence codes: IEA electronic annotation; ISS sequence or structural similarity

Genes annotated directly (1):
- CASP3 (caspase 3): involved in, IEA; ISS

Genes annotated directly: involved in, IEA (8):
- ABCG1 (ATP binding cassette subfamily G member 1)
- EFNA1 (ephrin A1)
- EPHA4 (EPH receptor A4)
- IFNG (interferon gamma)
- PICALM (phosphatidylinositol binding clathrin assembly protein)
- RECK (reversion inducing cysteine rich protein with kazal motifs)
- ROCK2 (Rho associated coiled-coil containing protein kinase 2)
- SLC2A13 (solute carrier family 2 member 13)

GO term: positive regulation of amyloid-beta formation
Any process that activates or increases the frequency, rate or extent of amyloid-beta formation.
Identifier: GO:1902004
Synonyms: positive regulation of beta-amyloid formation; up regulation of beta-amyloid formation; up-regulation of beta-amyloid formation; upregulation of beta-amyloid formation
Parent terms: is a regulation of amyloid-beta formation; is a positive regulation of amyloid precursor protein catabolic process
Regulates: positively regulates amyloid-beta formation
